Microtubule-associated protein tau (MAPT)
Therapeutic Target Database, clinical trial target

Gene: MAPT
Synonyms: tau; Paired helical filamenttau; Paired helical filament-tau; Neurofibrillary tangle protein; MTBT1; MAPTL
Function: The C-terminus binds axonal microtubules while the N-terminus binds neural plasma membrane components, suggesting that tau functions as a linker protein between both. Axonal polarity is predetermined by TAU/MAPT localization (in the neuronal cell) in the domain of the cell body defined by the centrosome. The short isoforms allow plasticity of the cytoskeleton whereas the longer isoforms may preferentially play a role in its stabilization. Promotes microtubule assembly and stability, and might be involved in the establishment and maintenance of neuronal polarity.

Drugs by highest clinical status
Phase 3: Davunetide (modulator); TRx0237; LMT-X (inhibitor)
Phase 2/3: E2814; E2814
Phase 2: PBT-2 (modulator); RG6100 (inhibitor); Tau-binding PET tracer (modulator); BIIB092 (inhibitor); JNJ‐63733657; Semorinemab; Bepranemab; Bepranemab
Phase 1: LY3303560; PTI-80 (inhibitor); PRX-005; APNmAb005; BEY2153; Lu AF87908; Lu AF87908
Investigative: NI-105 (modulator); AL-408 (modulator); BLV-0703 (modulator)
